TG(20:3n6/22:6(4Z,7Z,10Z,13Z,16Z,19Z)/20:3n6)
Homo sapiens, Harmonizome dataset HMDB Metabolites of Enzymes

Link: http://www.hmdb.ca/metabolites/HMDB53989
Set type: metabolite
Association: protein-metabolite associations by manual literature curation
Measurement: association by literature curation

Genes (34):
CPT1A, P4HB, MOGAT3, MOGAT2, CES1, APOA5, APOB, PNPLA3, PNLIPRP1, DGAT2, LIPG, DGAT1, MGLL, SLC27A1, CD36, APOA1, MOGAT1, CEL, APOE, CETP, LIPA, APOA4, PNPLA4, PLB1, LIPF,
MTTP, CPT2, LIPE, APOC3, LIPC, LPL, CPT1B, PNLIPRP2, PNLIP
